Progressive Renal Failure with Hypertension
Mus musculus, Rat Genome Database disease ontology annotations

Identifier: DOID:9000070
Synonyms: AORF; Nephritis, Familial, without Deafness or Ocular Defect; Nephropathy, Familial; Renal Failure, Adult-Onset; RFH1
Parent terms: is a Hypertensive Nephropathy
Evidence codes: IMP mutant phenotype

Genes annotated directly (1):
- Calca (calcitonin/calcitonin-related polypeptide, alpha): IMP PMID:15928032
